# double-strand break repair

Organism: Macaca mulatta
Source: Gene Ontology annotations
Aspect: biological process
Evidence codes: IBA biological aspect of ancestor; IEA electronic annotation; ISS sequence or structural similarity

The repair of double-strand breaks in DNA via homologous and nonhomologous mechanisms to reform a continuous DNA helix.

Genes annotated directly (3):
- BABAM2 (BRISC and BRCA1 A complex member 2): involved in, IEA; IBA
- UIMC1 (ubiquitin interaction motif containing 1): involved in, IEA; IBA
- KIR2DS4 (killer cell immunoglobulin like receptor, two Ig domains and short cytoplasmic tail 4): involved in, ISS

Genes annotated directly: involved in, IEA (45):
ABRAXAS1, ACTR5, BRCA1, BRCA2, CHEK2, CSNK2A2, DDX1, DTX3L, ERCC1, EXD2, EYA1, EYA3, GGN, HELLS, INO80, KAT5, LIG4, MAD2L2, MEIOC, MRE11, MUS81, NBN, NHEJ1, PARP9, PLK1,
POLB, POLQ, RAD51, RAD51B, RAD51C, RAD51D, RNF8, SETX, SIRT6, SMC5, SMC6, SMCHD1, TDP1, VCP, WRN, XRCC1, XRCC2, XRCC3, XRCC4, XRCC5

Genes annotated directly: involved in, IBA; IEA (17):
APLF, ATM, ATR, BABAM1, BRCC3, CDCA5, CNOT12, EME1, EME2, HPF1, LIG3, MTA1, PARP1, PRKDC, RAD50, RNF168, TDP2

Genes annotated directly: involved in, IBA (11):
- ACTR8 (actin related protein 8)
- BEND2 (BEN domain containing 2)
- CSNK2A1 (casein kinase 2 alpha 1)
- LOC114669758
- PARP2 (poly(ADP-ribose) polymerase 2)
- PARP3 (poly(ADP-ribose) polymerase family member 3)
- POLN (DNA polymerase nu)
- REC8 (REC8 meiotic recombination protein)
- RNF169 (ring finger protein 169)
- SCML1 (Scm polycomb group protein like 1)
- ZGRF1 (zinc finger GRF-type containing 1)

Further genes annotated to more specific terms (114):
- SLC25A16 (solute carrier family 25 member 16)
- INTS3 (integrator complex subunit 3)
- GEN1 (GEN1 Holliday junction 5' flap endonuclease)
- ERCC8 (ERCC excision repair 8, CSA ubiquitin ligase complex subunit)
- MMS22L (MMS22 like, DNA repair protein)
- LMNA (lamin A/C)
- SMARCAL1 (SWI/SNF related, matrix associated, actin dependent regulator of chromatin, subfamily a like 1)
- ZFYVE26 (zinc finger FYVE-type containing 26)
- LOC716070
- NABP2 (nucleic acid binding protein 2)
- SLX4 (SLX4 structure-specific endonuclease subunit)
- FBH1 (F-box DNA helicase 1)
- RAD51AP1 (RAD51 associated protein 1)
- SMARCAD1 (SWI/SNF-related, matrix-associated actin-dependent regulator of chromatin, subfamily a, containing DEAD/H box 1)
- SETMAR (SET domain and mariner transposase fusion gene)
- ASTE1 (asteroid homolog 1)
- HTATSF1 (HIV-1 Tat specific factor 1)
- RAD21L1 (RAD21 cohesin complex component like 1)
- MCM7 (minichromosome maintenance complex component 7)
- RECQL (RecQ like helicase)
- PNKP (polynucleotide kinase 3'-phosphatase)
- F6WB02
- RAD21 (RAD21 cohesin complex component)
- RPA2 (replication protein A2)
- SPO11 (SPO11 initiator of meiotic double strand breaks)
- MCM8 (minichromosome maintenance 8 homologous recombination repair factor)
- F6YRS3
- DNTT (DNA nucleotidylexotransferase)
- ZMYND8 (zinc finger MYND-type containing 8)
- PALB2 (partner and localizer of BRCA2)
- YY1 (YY1 transcription factor)
- C7H14orf39 (chromosome 7 C14orf39 homolog)
- XRCC6 (X-ray repair cross complementing 6)
- ERCC6L2 (ERCC excision repair 6 like 2)
- SFR1 (SWI5 dependent homologous recombination repair protein 1)
- CDC7 (cell division cycle 7)
- RAD54B (RAD54 homolog B)
- F7AVA3
- HMCES (5-hydroxymethylcytosine binding, ES cell specific)
- RAD52 (RAD52 homolog, DNA repair protein)
- INIP (INTS3 and NABP interacting protein)
- REV3L (REV3 like, DNA directed polymerase zeta catalytic subunit)
- BRME1 (break repair meiotic recombinase recruitment factor 1)
- TONSL (tonsoku like, DNA repair protein)
- FIRRM (FIGNL1 interacting regulator of recombination and mitosis)
- UBE2V2 (ubiquitin conjugating enzyme E2 V2)
- SAMHD1 (SAM and HD domain containing deoxynucleoside triphosphate triphosphohydrolase 1)
- NSMCE2 (NSE2 (MMS21) homolog, SMC5-SMC6 complex SUMO ligase)
- BLM (BLM RecQ like helicase)
- CHD4 (chromodomain helicase DNA binding protein 4)
- MCM9 (minichromosome maintenance 9 homologous recombination repair factor)
- HSF2BP (heat shock transcription factor 2 binding protein)
- DCLRE1B (DNA cross-link repair 1B)
- NIPBL (NIPBL cohesin loading factor)
- PPP4C (protein phosphatase 4 catalytic subunit)
- RBBP8 (RB binding protein 8, endonuclease)
- AP5Z1 (adaptor related protein complex 5 subunit zeta 1)
- ZSWIM7 (zinc finger SWIM-type containing 7)
- GINS2 (GINS complex subunit 2)
- BRD9 (bromodomain containing 9)
- NUCKS1 (nuclear casein kinase and cyclin dependent kinase substrate 1)
- MBTD1 (mbt domain containing 1)
- MCM2 (minichromosome maintenance complex component 2)
- RMI1 (RecQ mediated genome instability 1)
- SWSAP1 (SWIM-type zinc finger 7 associated protein 1)
- ERCC4 (ERCC excision repair 4, endonuclease catalytic subunit)
- SEM1 (SEM1 26S proteasome subunit)
- TOPBP1 (DNA topoisomerase II binding protein 1)
- RMI2 (RecQ mediated genome instability 2)
- FANCB (FA complementation group B)
- MCM4 (minichromosome maintenance complex component 4)
- CYREN (cell cycle regulator of NHEJ)
- KDM2A (lysine demethylase 2A)
- RHNO1 (RAD9-HUS1-RAD1 interacting nuclear orphan 1)
- ANKLE1 (ankyrin repeat and LEM domain containing 1)
- DCLRE1A (DNA cross-link repair 1A)
- FAN1 (FANCD2 and FANCI associated nuclease 1)
- NSMCE1 (NSE1 homolog, SMC5-SMC6 complex component)
- RECQL5 (RecQ like helicase 5)
- AUNIP (aurora kinase A and ninein interacting protein)
- EPC1 (enhancer of polycomb homolog 1)
- UVRAG (UV radiation resistance associated)
- DCLRE1C (DNA cross-link repair 1C)
- PSMD14 (proteasome 26S subunit, non-ATPase 14)
- POLL (DNA polymerase lambda)
- HELQ (helicase, POLQ like)
- SPIDR (scaffold protein involved in DNA repair)
- FIGNL1 (fidgetin like 1)
- PAXX (PAXX non-homologous end joining factor)
- BRIP1 (BRCA1 interacting helicase 1)
- CDC45 (cell division cycle 45)
- NABP1 (nucleic acid binding protein 1)
- FANCM (FA complementation group M)
- RFWD3 (ring finger and WD repeat domain 3)
- RPA3 (replication protein A3)
- PRPF19 (pre-mRNA processing factor 19)
- AP5S1 (adaptor related protein complex 5 subunit sigma 1)
- A0A5F7ZUD2
- MCM5 (minichromosome maintenance complex component 5)
- MEIOB (meiosis specific with OB-fold)
- MCM6 (minichromosome maintenance complex component 6)
- MCM3 (minichromosome maintenance complex component 3)
- RPA1 (replication protein A1)
- RAD54L (RAD54 like)
- MCMDC2 (minichromosome maintenance domain containing 2)
- LOC100427418 (uncharacterized LOC100427418)
- TOP3A (DNA topoisomerase III alpha)
- TP53BP1 (tumor protein p53 binding protein 1)
- GINS4 (GINS complex subunit 4)
- ERCC6 (ERCC excision repair 6, chromatin remodeling factor)
- F7DM39
- POLM (DNA polymerase mu)
- RNF138 (ring finger protein 138)
- ZBTB7A (zinc finger and BTB domain containing 7A)

Identifier: GO:0006302
Parent terms: is a DNA repair
Child terms with annotated genes: double-strand break repair via homologous recombination (101); DNA double-strand break processing (17); double-strand break repair via nonhomologous end joining (44); double-strand break repair via single-strand annealing (5); mitochondrial double-strand break repair (1); double-strand break repair involved in meiotic recombination (9)
